# morphine dependence

Organism: Xenopus tropicalis
Source: Alliance of Genome Resources disease annotations
Evidence codes: IEA electronic annotation

An opiate dependence that involves the continued use of morphine despite despite problems related to use of the substance.

Associated genes (34):
- bdnf (brain-derived neurotrophic factor): marker via orthology, IEA based on Bdnf (Rno)
- npsr1 (neuropeptide S receptor 1): marker via orthology, IEA based on Npsr1 (Rno)
- pomc (proopiomelanocortin): marker via orthology, IEA based on Pomc (Rno)
- fosb (FBJ murine osteosarcoma viral oncogene homolog B): marker via orthology, IEA based on Fosb (Rno)
- adra2a (adrenoceptor alpha 2A): marker via orthology, IEA based on Adra2a (Rno)
- dlg4 (discs, large homolog 4): marker via orthology, IEA based on Dlg4 (Rno)
- mc4r (melanocortin 4 receptor): marker via orthology, IEA based on Mc4r (Rno)
- mapk1 (mitogen-activated protein kinase 1): implicated via orthology, IEA based on Mapk1 (Rno)
- nps (neuropeptide S): implicated via orthology, IEA based on Nps (Rno)
- dbi (diazepam binding inhibitor (GABA receptor modulator, acyl-CoA binding protein)): marker via orthology, IEA based on Dbi (Rno)
- gria1 (glutamate receptor, ionotropic, AMPA 1): implicated via orthology, IEA based on Gria1 (Rno)
- ncam1 (neural cell adhesion molecule 1): marker via orthology, IEA based on Ncam1 (Rno)
- pdyn (prodynorphin): marker via orthology, IEA based on Pdyn (Rno)
- gria2 (glutamate receptor, ionotropic, AMPA 2): implicated via orthology, IEA based on Gria2 (Rno)
- pnoc (prepronociceptin): marker via orthology, IEA based on Pnoc (Rno)
- cartpt (CART prepropeptide): marker via orthology, IEA based on Cartpt (Rno)
- comt (catechol-O-methyltransferase): implicated via orthology, IEA based on COMT (Hsa)
- bcl2 (B-cell CLL/lymphoma 2): marker via orthology, IEA based on Bcl2 (Rno)
- ntrk2 (neurotrophic receptor tyrosine kinase 2): marker via orthology, IEA based on Ntrk2 (Rno)
- bax (BCL2-associated X protein): implicated via orthology, IEA based on Bax (Rno)
- ngf (nerve growth factor): marker via orthology, IEA based on Ngf (Rno)
- grin2b (glutamate receptor, ionotropic, N-methyl D-aspartate 2B): marker via orthology, IEA based on Grin2b (Rno)
- LOC100135405 (uncharacterized LOC100135405): implicated via orthology, IEA based on COMT (Hsa)
- fadd (Fas associated via death domain): implicated via orthology, IEA based on Fadd (Rno)
- ago2 (argonaute 2, RISC catalytic component): marker via orthology, IEA based on Ago2 (Rno)
- fos (FBJ murine osteosarcoma viral oncogene homolog): implicated via orthology, IEA based on Fos (Rno)
- comt.2 (catechol-O-methyltransferase gene 2): implicated via orthology, IEA based on COMT (Hsa)
- nr3c1 (nuclear receptor subfamily 3 group C member 1): implicated via orthology, IEA based on Nr3c1 (Rno)
- arc (activity-regulated cytoskeleton-associated protein): implicated via orthology, IEA based on Arc (Rno)
- grin1 (glutamate ionotropic receptor NMDA type subunit 1): marker via orthology, IEA based on Grin1 (Rno)
- creb1 (cAMP responsive element binding protein 1): implicated via orthology, IEA based on Creb1 (Rno)
- drd2 (dopamine receptor D2): marker via orthology, IEA based on Drd2 (Rno)
- nr3c2 (nuclear receptor subfamily 3 group C member 2): implicated via orthology, IEA based on Nr3c2 (Rno)
- gad1 (glutamate decarboxylase 1): marker via orthology, IEA based on Gad1 (Rno)

Identifier: DOID:2560
Synonyms: morphine abuse; morphine addiction
Parent terms: is a opiate dependence
